# P10.pap

Organism: Caenorhabditis elegans
Source: Alliance of Genome Resources curated wild-type expression

post-embryonic cell of pedigree P10.pap

Genes expressed here (1):
- mab-5 (Homeobox protein mab-5): (Nematoda Life Stage, immunohistochemistry) PMID:8103754

Identifier: WBbt:0007219
Parent terms: is a post-embryonic cell
